Organism: Homo sapiens
Source: SMPDB, Enrichment Map gene sets

Genes (35):
- SLC7A7 (solute carrier family 7 member 7)
- GOT2 (glutamic-oxaloacetic transaminase 2)
- GLUD1 (glutamate dehydrogenase 1)
- PDHA1 (pyruvate dehydrogenase E1 subunit alpha 1)
- DHTKD1 (dehydrogenase E1 and transketolase domain containing 1)
- CS (citrate synthase)
- DLD (dihydrolipoamide dehydrogenase)
- PC (pyruvate carboxylase)
- SUCLG1 (succinate-CoA ligase GDP/ADP-forming subunit alpha)
- SLC16A1 (solute carrier family 16 member 1)
- SLC1A5 (solute carrier family 1 member 5)
- ACO2 (aconitase 2)
- LDHA (lactate dehydrogenase A)
- SDHC (succinate dehydrogenase complex subunit C)
- ME1 (malic enzyme 1)
- GLS2 (glutaminase 2)
- IDH2 (isocitrate dehydrogenase (NADP(+)) 2)
- MYCBP (MYC binding protein)
- DLAT (dihydrolipoamide S-acetyltransferase)
- IDH3B (isocitrate dehydrogenase (NAD(+)) 3 non-catalytic subunit beta)
- ACLY (ATP citrate lyase)
- IDH3A (isocitrate dehydrogenase (NAD(+)) 3 catalytic subunit alpha)
- SUCLG2 (succinate-CoA ligase GDP-forming subunit beta)
- alaA
- MPC1 (mitochondrial pyruvate carrier 1)
- SDHB (succinate dehydrogenase complex iron sulfur subunit B)
- SLC1A4 (solute carrier family 1 member 4)
- SDHD (succinate dehydrogenase complex subunit D)
- SLC38A5 (solute carrier family 38 member 5)
- PDHB (pyruvate dehydrogenase E1 subunit beta)
- IDH3G (isocitrate dehydrogenase (NAD(+)) 3 non-catalytic subunit gamma)
- SDHA (succinate dehydrogenase complex flavoprotein subunit A)
- alaC
- DLST (dihydrolipoamide S-succinyltransferase)
- FH (fumarate hydratase)

Pathway: Glutaminolysis and Cancer
Identifier: SMP0002298
